Organism: Mus musculus
Source: CellMarker 2.0
Tissue: Intestine
Condition: Colorectal Cancer

Marker genes (2):
- Ly76 (lymphocyte antigen 76): experiment (PMID 34883119)
- Ptprc (protein tyrosine phosphatase receptor type C): experiment (PMID 34883119)

Cell type: Blood cell, Intestine, Colorectal Cancer
Cell Ontology: CL:0000081
Papers: The Origin and Contribution of Cancer-Associated Fibroblasts in Colorectal Carcinogenesis. Gastroenterology 2021 (PMID 34883119)
